ZNF556 (zinc finger protein 556)
Homo sapiens, ChEA3 tissue library, lymphatic

Content: genes co-expressed with the factor in samples of this tissue

Co-expressed genes (300):
SAG, AC073065.3, CRX, AC110926.4, SLC52A1, TMEM266, LRRC57, RP11-229P13.2, GTF2IRD2, RP11-503N18.5, RNFT2, TSPAN10, SLC35E3, ABHD1, CYP3A43, ZNF665, P2RX5-TAX1BP3, LIN28A, NANOG, RP1-34L19.1, DISP2, MPLKIP, RP11-566K19.12, CREG2, CFAP97D1,
RP5-961K14.2, TRIM72, C2orf81, KLHL33, BNIP3P37, TMEM236, ZBTB8B, RP11-331G2.6, IGHVII-30-43, RP11-209M4.1, AC016712.1, AL354828.1, XXBAC-BCX105G6.12, RP11-77H9.1, TERB1, CTC-539A10.7, SLC28A2, ADGRD2, BCL2L15, RP11-339B9.1, MTCO1P25, LRRFIP1P1, RPS20P22, SLC29A4, OPRD1,
RP11-346I3.2, MGC2752, CATSPERG, ZNF99, CNDP1, HAP1, MRPS17P1, ZNF793, RP11-809N15.3, ZNF843, CYP1A2, KRTAP9-6, HERC2P8, PDE11A, LDHBP1, RPS6P20, KCNA7, PCDHB1, PMCHL1, NPAP1P3, RP11-586D19.1, HERC2P5, CFAP74, HYPK, HMGB1P39,
POU5F1B, ACTG1P9, YWHAQP5, ZNF554, SLC19A4P, CFAP107, MOBP, AC012454.4, RP11-382D8.5, ELOCP33, RBM22P2, FRRS1L, MTND2P12, CACNG8, CDHR4, RP11-208P4.1, AC008686.1, RP11-804M7.1, CCDC122, LRRD1, IHO1, KLB, SEC14L6, DIRAS2, CYP4F8,
NOS1, PRR19, BEND2, RP11-820K3.3, MS4A10, MKRN9P, ZNF570, CTB-134H23.3, PGBD4, CEACAM22P, TCF23, RP11-310N16.1, L2HGDH, RP11-473P24.2, FBXL18, AC074019.2, LRTOMT, DDX50P1, UQCRHL, GYG2P1, TMEM105, ZNF713, RHBG, RP11-15G8.1, FCAR,
AP003068.18, RP11-270M14.1, IAPP, IZUMO2, MTFMT, SNX22, FOXL2NB, C12orf43, SLC25A21, AC005281.1, ATP1A4, ZNF791, PDE6A, CMB9-22P13.1, DEGS2, PRR27, BNIP3P28, TSLIG3C, SLC9A4, ENSAP1, ATG10, ZC3H8, NPFFR1, CNNM2, TMPRSS11BNL,
XKR9, RPL21P135, RP4-701O16.5, MMACHC, RPS2P45, PPP5D1P, TMEM78, IGHVII-44-3, RP11-820K3.2, SPATA31C1, BCL11A, RAD9A, ZNF90, C2CD3, AC083899.1, CARM1LP, RP11-691N7.6, SPINK9, NACA4P, FRG2, OLA1P2, LRRC37A7P, ATP1B4, RP11-624J6.2, SH2D3A,
AC005176.2, RP13-93L13.2, BOLL, CA6, METTL21A, RP11-266L9.1, OR13I1P, RILPL1, RP11-294O2.1, ZNF483, HLA-V, RP1-3E10.2, ZDHHC24, ZNF157, PEX26, KIF6, MTND4P30, ZNF527, PLA2G2C, BCAS4, ACBD7, BCL2L14, PXMP4, PPIAL4G, ZNF321P,
B3GNT6, PTGES3L, RP11-231P20.2, CTC-479C5.12, FNBP1P1, GOLGA6L1, FRMPD1, BORCS8, GDPGP1, BSND, RP11-486A14.1, NEK5, RP11-307A17.2, CIBAR1P2, MOG, AP4S1, XPNPEP3, AGO3, AC010886.2, HNRNPA1P40, RP11-1099M24.7, RP1-182O16.1, RP11-111M22.2, RP1-102G20.2, HMGB1P12,
NPM1P8, RIPPLY3, CCDC158, LRAT, LYRM7, PDCD6IPP2, WDR17, PTMAP2, TSSC2, RP11-344H11.5, ZNF8, RP5-837J1.1, AL353898.1, HMGB1P21, PCDHA9, ATAD3C, TMEM130, AGBL4, AC019109.1, RPS15AP25, GOSR1, ST18, FSCN3, HNRNPA1P54, RP11-12J10.3,
MEIOC, RPLP1P11, TMEM52B, OR7E94P, LRRC74B, PCDHGA6, GFRAL, RP3-476K8.4, RPL17P40, PCMTD1P2, HSP90AB6P, TCEA1P3, RP11-542E6.3, PSMD10P2, STAC2, RP11-777B9.4, TVP23A, C2orf80, RP11-44D5.1, RP3-340H11.2, SEPTIN7P7, WNT9B, EFCAB5, AC009967.3, TMEM192,
IZUMO1, RP11-365F18.3, OPHN1, ZBTB8A, RPL29P25, H3-5, RPL39L, CTC-661I16.2, BLOC1S3, ZFP42, RIOK3P1, PRR23C, MOGAT3, METTL22, MPIG6B, TCTN1, RPL21P75, ORC6, HNRNPKP3, GSDMA, AK7, CHST5, CA14, RP11-2I17.1, CTC-543D15.1
